Horizontal ribs
Homo sapiens, DisGeNET, all sources

UMLS: C3806510
Class: Finding

Score 0.1 to 0.3 (13):
- COL2A1 (collagen type II alpha 1 chain)
- EVC (EvC ciliary complex subunit 1)
- NEK1 (NIMA related kinase 1)
- CUL7 (cullin 7)
- OBSL1 (obscurin like cytoskeletal adaptor 1)
- INTU (inturned planar cell polarity protein)
- IFT81 (intraflagellar transport 81)
- DYNC2LI1 (dynein cytoplasmic 2 light intermediate chain 1)
- WDR35 (WD repeat domain 35)
- CCDC8 (coiled-coil domain containing 8 subunit of 3M complex)
- DYNC2I2 (dynein 2 intermediate chain 2)
- EVC2 (EvC ciliary complex subunit 2)
- CEP120 (centrosomal protein 120)
